microRNA set: vascular wound healing
Species: Homo sapiens
Database: miEAA, miRPathDB GO Biological process mature

microRNAs (2):
hsa-miR-224-5p, hsa-miR-125a-5p
